# pkcdelta

Organism: Homo sapiens
Source: Harmonizome dataset GeneRIF Biological Term Annotations
Set type: biological term
Association: gene-biological term associations from literature-supported statements describing functions of genes
Measurement: association by literature curation

Genes (166):
BDKRB2, CDC42, IL5, IVL, H3-4, MMP9, PRKD1, MAPK13, SDC2, CDCP1, IL2, DRD1, ENOX2, MYC, ITGA2, STAT1, HBEGF, PRKD2, AKT3, PRKCG, CCND1, RHOA, RELA, PRMT5, IL32,
PRKCE, KLF4, NUCLEOLIN, CASP3, PLEC, FOXP1, VEGFA, TGFB1, ICAM1, TUT1, PRKCD, LORICRIN, HNRNPK, FLI1, PRKCZ, MSR1, STK39, TRPC1, TIRAP, HSPB1, MAPK14, RACK1, MTOR, SRC, PTPN13,
DDIT3, CD36, ABCC2, PRKCA, GNAO1, BID, PLD1, IL13, EMD, ALOX15, MECOM, SUMO1, SPI1, SDC4, CARD11, CYBB, SYK, MMP13, PTK2B, ELAVL1, RANBP9, ITGB2, PA2G4, APP, PRKACA,
SLC12A2, PRKCH, ATM, ECE1, COL1A2, CTNNB1, FGF1, CCR2, ITGB1, CCL23, SPRY2, CCL15, IL10, CEBPA, CDKN1A, TLR2, SLC10A1, EGR1, RPS3, TGM2, PTGS2, ITGAM, ABCB1, MCL1, NR5A1,
PDPK1, BAX, AKT1, MIF, PLSCR1, MAPK1, VWF, SNCA, CCNB1, TNF, CCL2, NMI, SRSF2, IRAK1, IFIT3, BCLAF1, JUNB, NFKB1, PLCD1, MAPK3, GSK3B, HMOX1, SMPD1, IL6, TP53,
PIK3R1, PIK3CA, ABL1, HRH1, DUSP1, TNFSF10, ITGA3, CCND3, VAV1, VCAM1, TMED10, BAG3, IL1B, CAT, PTPRA, EGF, RANBP10, EDN1, ENPP2, F2, TRPC6, PTPA, PLSCR3, FZD1, IRS1,
IFNA1, EGFR, PLD2, HDAC5, PIK3CG, HRAS, MUC1, MAP2K4, ERBB2, AKT2, TOP2A, KRAS, PTK2, IGF1R, PRKCB, MAPK8
